microRNA set: Rbm47
Species: Mus musculus
Database: miEAA, miRTarBase mature

microRNAs (21):
- mmu-miR-466a-3p
- mmu-miR-466e-3p
- mmu-miR-467g
- mmu-miR-466c-3p
- mmu-miR-466n-3p
- mmu-miR-466b-3p
- mmu-miR-205-5p
- mmu-miR-669m-3p
- mmu-miR-466p-3p
- mmu-miR-129-5p
- mmu-miR-875-3p
- mmu-miR-501-5p
- mmu-miR-466o-3p
- mmu-miR-362-5p
- mmu-miR-466d-3p
- mmu-miR-5116
- mmu-miR-1b-5p
- mmu-miR-669f-3p
- mmu-miR-466m-3p
- mmu-miR-297b-3p
- mmu-miR-694
